GO0046500 s adenosylmethionine metabolic process
Homo sapiens, miEAA, miRWalk GO mature

microRNAs (7):
hsa-let-7b-5p hsa-miR-124-3p hsa-miR-877-3p hsa-let-7e-5p hsa-miR-16-5p hsa-miR-335-5p hsa-miR-106b-3p
